Disease: Vascular Remodeling
Species: Mus musculus
Database: Rat Genome Database disease ontology annotations
Description: The active alterations of vascular wall structures, often leading to elevated VASCULAR RESISTANCE. It is associated with AGING; ATHEROSCLEROSIS; DIABETES MELLITUS; HYPERTENSION; PREGNANCY; PULMONARY HYPERTENSION; and STROKE, but is also a normal part of EMBRYOGENESIS.
Identifier: DOID:9004771
Synonyms: Pulmonary Arterial Remodeling; Vascular Remodelings
Parent terms: is a Pathologic Processes; is a Anatomical Pathological Conditions
Child terms with annotated genes: Aortic Remodeling (3)
Evidence codes: IDA direct assay; ISO sequence orthology

Genes annotated directly (16):
- Acvrl1 (activin A receptor, type II-like 1): ISO from CTD PMID:26540443
- Agt (angiotensinogen): ISO from CTD PMID:25259750
- Akt1 (Akt serine/threonine kinase 1): ISO PMID:26203915
- Bmpr2 (bone morphogenetic protein receptor type 2): ISO PMID:25593290
- Cxcr2 (C-X-C motif chemokine receptor 2): ISO from CTD PMID:27678262
- Cxcr4 (C-X-C motif chemokine receptor 4): treatment, ISO PMID:21294880
- Egfr (epidermal growth factor receptor): treatment, ISO PMID:31264901
- Gata2 (GATA binding protein 2): ISO from CTD PMID:28569748
- Gja1 (gap junction protein, alpha 1): ISO from CTD PMID:36720419
- Mir125a (microRNA 125a): treatment, ISO PMID:29700287
- Mul1 (mitochondrial ubiquitin ligase activator of NFKB 1): ISO PMID:26203915
- Nos3 (nitric oxide synthase 3, endothelial cell): ISO PMID:26203915
- Senp1 (SUMO1/sentrin specific peptidase 1): ISO from CTD PMID:28569748
- Serpine1 (serine (or cysteine) peptidase inhibitor, clade E, member 1): treatment, IDA PMID:26856544
- Twist1 (twist basic helix-loop-helix transcription factor 1): ISO PMID:25593290
- Vim (vimentin): ISO PMID:25593290

Further genes annotated to more specific terms (2):
- Etv2 (ets variant 2)
- Ifnb1 (interferon beta 1, fibroblast)
